# GO0019229 regulation of vasoconstriction

Organism: Rattus norvegicus
Source: miEAA, miRWalk GO mature

microRNAs (1):
rno-miR-328a-3p
